# negative regulation of intracellular cholesterol transport

Organism: Homo sapiens
Source: Gene Ontology annotations
Aspect: biological process
Evidence codes: IDA direct assay

Any process that stops, prevents, or reduces the frequency, rate or extent of the directed movement of cholesterol within cells.

Genes annotated directly (1):
- ABCA2 (ATP binding cassette subfamily A member 2): acts upstream of, IDA (occurs in neuron) PMID:21810484

Further genes annotated to more specific terms (4):
MIR27B, MIR185, MIR17, PCSK9

Identifier: GO:0032384
Synonyms: down regulation of intracellular cholesterol transport; down-regulation of intracellular cholesterol transport; downregulation of intracellular cholesterol transport
Parent terms: is a negative regulation of cholesterol transport; is a negative regulation of intracellular sterol transport; is a regulation of intracellular cholesterol transport
Regulates: negatively regulates intracellular cholesterol transport
Child terms with annotated genes: negative regulation of receptor-mediated endocytosis involved in cholesterol transport (5)
